Organism: Arabidopsis thaliana
Source: Gene Ontology annotations
Aspect: molecular function
Evidence codes: IBA biological aspect of ancestor; IEA electronic annotation

Genes annotated directly (1):
- AT1G31220 (Formyl transferase): enables, IEA; IBA

GO term: phosphoribosylglycinamide formyltransferase activity
Catalysis of the reaction: 10-formyltetrahydrofolate + N1-(5-phospho-D-ribosyl)glycinamide = tetrahydrofolate + N2-formyl-N1-(5-phospho-D-ribosyl)glycinamide.
Identifier: GO:0004644
Parent terms: is a hydroxymethyl-, formyl- and related transferase activity
